positive regulation of cardiac muscle cell proliferation
Bos taurus, Gene Ontology annotations

Any process that activates or increases the frequency, rate or extent of cardiac muscle cell proliferation.

Identifier: GO:0060045
Parent terms: is a positive regulation of cell population proliferation; is a positive regulation of cardiac muscle tissue growth; is a regulation of cardiac muscle cell proliferation
Regulates: positively regulates cardiac muscle cell proliferation
Aspect: biological process
Evidence codes: IEA electronic annotation; ISS sequence or structural similarity

Genes annotated directly (1):
- MEF2C (myocyte enhancer factor 2C): involved in, ISS

Genes annotated directly: involved in, IEA (7):
BMP10 FGF2 NOTCH1 TBX2 TBX20 YAP1 ZFPM2
